immunodeficiency 39
Homo sapiens, Alliance of Genome Resources disease annotations

A primary immunodeficiency disease characterized by impaired interferon I and III production in response to influenza virus infection that has material basis in homozygous or compond heterozygous mutation in the IRF7 gene on chromosome 11p15.5.

Identifier: DOID:0111969
Synonyms: IMD39; IRF7-RELATED CONDITION
Parent terms: is a autosomal dominant disease; is a primary immunodeficiency disease
Evidence codes: IAGP association of genotype and phenotype

Associated genes (1):
- IRF7 (interferon regulatory factor 7): implicated, IAGP
